Organism: Mus musculus
Source: Gene Ontology annotations
Aspect: biological process
Evidence codes: IDA direct assay

Genes annotated directly (3):
- Nudt19 (nudix hydrolase 19): involved in, IDA PMID:29378847
- Nudt7 (nudix hydrolase 7): involved in, IDA PMID:18799520; IDA PMID:29378847
- Nudt8 (nudix hydrolase 8): involved in, IDA PMID:31004344

GO term: butyryl-CoA catabolic process
The chemical reactions a resulting in the resulting in the breakdown of butyryl-CoA.
Identifier: GO:0044580
Synonyms: butyryl-CoA catabolism
Parent terms: is a fatty-acyl-CoA catabolic process
